# polynucleotide 5'-phosphatase activity

Organism: Candida tropicalis MYA-3404
Source: Gene Ontology annotations
Aspect: molecular function
Evidence codes: IEA electronic annotation

Catalysis of the reaction: a 5'-phosphopolynucleotide + H2O = a polynucleotide + phosphate.

Genes annotated directly (3):
- CET1 (polynucleotide 5'-phosphatase): enables, IEA
- CTRG_00820 (uncharacterized protein): enables, IEA
- CTRG_00821 (uncharacterized protein): enables, IEA

Identifier: GO:0004651
Parent terms: is a phosphatase activity
